# formaldehyde metabolic process

Organism: Danio rerio
Source: Gene Ontology annotations
Aspect: biological process
Evidence codes: IDA direct assay

The chemical reactions and pathways involving formaldehyde (methanal, H2C=O), a colorless liquid or gas with a pungent odor, commonly used as a fixative or an antibacterial agent.

Genes annotated directly (1):
- adh8b (alcohol dehydrogenase 8b): acts upstream of or within, IDA PMID:15231826

Further genes annotated to more specific terms (1):
adh5l

Identifier: GO:0046292
Synonyms: formaldehyde metabolism; methanal metabolic process; methanal metabolism
Parent terms: is a aldehyde metabolic process; is a small molecule metabolic process
Child terms with annotated genes: formaldehyde catabolic process (1)
